Set: Decreased Interleukin-6 Secretion MP:0008706
Species: Mus musculus
Database: Enrichr library MGI Mammalian Phenotype Level 4 2024
Set type: genes associated with a phenotype
Resource: http://www.informatics.jax.org/

Genes (80):
- Fastk (Fas-activated serine/threonine kinase)
- Sgms1 (sphingomyelin synthase 1)
- Tlr2 (toll-like receptor 2)
- Sqstm1 (sequestosome 1)
- Dhx58 (DExH-box helicase 58)
- Il1rap (interleukin 1 receptor accessory protein)
- Dgkz (diacylglycerol kinase zeta)
- Vdr (vitamin D (1,25-dihydroxyvitamin D3) receptor)
- Myd88 (myeloid differentiation primary response gene 88)
- Pim2 (Pim2, proto-oncogene, serine/threonine kinase)
- Tnfaip3 (tumor necrosis factor, alpha-induced protein 3)
- Cul5 (cullin 5)
- Tirap (toll-interleukin 1 receptor (TIR) domain-containing adaptor protein)
- Ticam2 (TIR domain containing adaptor molecule 2)
- Pla2g2d (phospholipase A2, group IID)
- Coro1a (coronin, actin binding protein 1A)
- Cd200r1 (CD200 receptor 1)
- Mex3c (mex3 RNA binding family member C)
- F3 (coagulation factor III, tissue factor)
- Lgmn (legumain)
- Irf5 (interferon regulatory factor 5)
- Unc93b1 (unc-93 homolog B1, TLR signaling regulator)
- Il17rb (interleukin 17 receptor B)
- Tradd (TNFRSF1A-associated via death domain)
- Ndrg2 (N-myc downstream regulated gene 2)
- Retnlb (resistin like beta)
- Tnfrsf1a (tumor necrosis factor receptor superfamily, member 1a)
- Nfkb1 (nuclear factor of kappa light polypeptide gene enhancer in B cells 1, p105)
- Peli1 (pellino 1)
- Nampt (nicotinamide phosphoribosyltransferase)
- Siglec1 (sialic acid binding Ig-like lectin 1, sialoadhesin)
- Tlr5 (toll-like receptor 5)
- Irak2 (interleukin-1 receptor-associated kinase 2)
- Fcer1g (Fc receptor, IgE, high affinity I, gamma polypeptide)
- Nfkbiz (nuclear factor of kappa light polypeptide gene enhancer in B cells inhibitor, zeta)
- Ikbkb (inhibitor of kappaB kinase beta)
- Cd36 (CD36 molecule)
- Tnfsf11 (tumor necrosis factor (ligand) superfamily, member 11)
- Map3k8 (mitogen-activated protein kinase kinase kinase 8)
- Mir155 (microRNA 155)
- Cc2d1a (coiled-coil and C2 domain containing 1A)
- Cxcl5 (C-X-C motif chemokine ligand 5)
- Tnfrsf14 (tumor necrosis factor receptor superfamily, member 14 (herpesvirus entry mediator))
- Ccr5 (C-C motif chemokine receptor 5)
- Irak4 (interleukin-1 receptor-associated kinase 4)
- Tlr1 (toll-like receptor 1)
- Ikbkg (inhibitor of kappaB kinase gamma)
- Ccr2 (C-C motif chemokine receptor 2)
- Traf6 (TNF receptor-associated factor 6)
- Pbk (PDZ binding kinase)
- Mtdh (metadherin)
- Cd14 (CD14 antigen)
- Smad3 (SMAD family member 3)
- Ifit2 (interferon-induced protein with tetratricopeptide repeats 2)
- Slc29a2 (solute carrier family 29 (nucleoside transporters), member 2)
- Ly96 (lymphocyte antigen 96)
- Tlr4 (toll-like receptor 4)
- Ifih1 (interferon induced with helicase C domain 1)
- Ifi204 (interferon activated gene 204)
- Slc15a4 (solute carrier family 15, member 4)
- Mavs (mitochondrial antiviral signaling protein)
- Ido2 (indoleamine 2,3-dioxygenase 2)
- Apoe (apolipoprotein E)
- Cnpy3 (canopy FGF signaling regulator 3)
- Clec4n (C-type lectin domain family 4, member n)
- Tlr6 (toll-like receptor 6)
- Nlrc5 (NLR family, CARD domain containing 5)
- Clic4 (chloride intracellular channel 4)
- Tollip (toll interacting protein)
- Ifnar1 (interferon (alpha and beta) receptor 1)
- Trim8 (tripartite motif-containing 8)
- Il1r1 (interleukin 1 receptor, type I)
- Selenok (selenoprotein K)
- Ticam1 (TIR domain containing adaptor molecule 1)
- Stim1 (stromal interaction molecule 1)
- Nod1 (nucleotide-binding oligomerization domain containing 1)
- Gadd45b (growth arrest and DNA-damage-inducible 45 beta)
- Tril (TLR4 interactor with leucine-rich repeats)
- Azi2 (5-azacytidine induced gene 2)
- Il33 (interleukin 33)
